GO term: interneuron migration
Species: Mus musculus
Database: Gene Ontology annotations
Description: The orderly movement of an interneuron from one site to another.
Identifier: GO:1904936
Synonyms: inter neuron migration; inter-neuron migration
Parent terms: is a neuron migration
Child terms with annotated genes: cerebral cortex GABAergic interneuron migration (6)
Aspect: biological process
Evidence codes: IMP mutant phenotype

Genes annotated directly (2):
- Evx1 (even-skipped homeobox 1): acts upstream of or within, IMP (occurs in spinal cord interneuron) PMID:11239430
- Sox1 (SRY (sex determining region Y)-box 1): involved in, IMP PMID:20844123

Further genes annotated to more specific terms (6):
- Arx (aristaless related homeobox)
- Cntn2 (contactin 2)
- Drd1 (dopamine receptor D1)
- Drd2 (dopamine receptor D2)
- Fezf2 (Fez family zinc finger 2)
- Lhx6 (LIM homeobox protein 6)
